Organism: Dictyostelium discoideum
Source: Gene Ontology annotations
Aspect: molecular function
Evidence codes: IEA electronic annotation; ISS sequence or structural similarity

Genes annotated directly (1):
- coq2: enables, IEA; ISS

GO term: 4-hydroxybenzoate polyprenyltransferase activity
Catalysis of the reaction: 4-hydroxybenzoate + an all-trans-polyprenyl diphosphate = a 4-hydroxy-3-all-trans-polyprenylbenzoate + diphosphate.
Identifier: GO:0008412
Synonyms: 4-HB polyprenyltransferase activity; para-hydroxybenzoate transferase activity; para-hydroxybenzoate-polyprenyl diphosphate transferase activity; para-hydroxybenzoate:polyprenyltransferase activity; PHB polyprenyl diphosphate transferase activity
Parent terms: is a prenyltransferase activity
